# MicroRNA MIR192/215 family

Organism: Homo sapiens
Source: HGNC gene groups

The miR-192 microRNA precursor (homologous to miR-215), is a short non-coding RNA gene involved in gene regulation. miR-192 and miR-215 have now been predicted or experimentally confirmed in mouse and human.microRNAs are transcribed as ~70 nucleotide precursors and subsequently processed by the Dicer enzyme to give a ~22 nucleotide product. In this case the mature sequence comes from the 5' arm of the precursor. The mature products are thought to have regulatory roles through complementarity to mRNA.mir-192 and mir-215 are thought to be positive regulators of p53, a human tumour suppressor. They are also overexpressed in gastric cancer, and could be used as biomarkers or therapeutic targets. It has also been suggested that mir-192 could be used as a biomarker for drug-induced liver damage. References: PMID:30038317.

Members (2):
- MIR215 (microRNA 215)
- MIR192 (microRNA 192)

Identifier: HGNC group 1719
Parent terms: subgroup of MicroRNAs (MIR)
